Gene list: LYAR
Species: Homo sapiens
Database: Enrichr library huMAP
Set type: proteins that physically interact with the named protein or belong to its complex
Resource: http://proteincomplexes.org/

Genes (10):
- RIOX2 (ribosomal oxygenase 2)
- MPHOSPH10 (M-phase phosphoprotein 10)
- STAU2 (staufen double-stranded RNA binding protein 2)
- RPF2 (ribosome production factor 2 homolog)
- TENT4B (terminal nucleotidyltransferase 4B)
- NOP56 (NOP56 ribonucleoprotein)
- PES1 (pescadillo ribosomal biogenesis factor 1)
- DHX30 (DExH-box helicase 30)
- DKC1 (dyskerin pseudouridine synthase 1)
- IMP4 (IMP U3 small nucleolar ribonucleoprotein 4)
